Organism: Rattus norvegicus
Source: Gene Ontology annotations
Aspect: biological process
Evidence codes: IBA biological aspect of ancestor; IEA electronic annotation; ISO sequence orthology; ISS sequence or structural similarity

Genes annotated directly (9):
- Atad3a (ATPase family, AAA domain containing 3A): acts upstream of, ISS; ISO
- Atf4 (activating transcription factor 4): involved in, ISS; IEA; ISO
- Ddit3 (DNA-damage inducible transcript 3): involved in, ISO
- Dele1 (DAP3 binding cell death enhancer 1): involved in, IBA; IEA; ISO
- Eif2ak1 (eukaryotic translation initiation factor 2 alpha kinase 1): involved in, ISS; ISO
- Eif2s1 (eukaryotic translation initiation factor 2 subunit alpha): involved in, ISS; IEA; ISO
- Kcmf1 (potassium channel modulatory factor 1): involved in, IEA; ISO
- Oma1 (OMA1 zinc metallopeptidase): involved in, ISS; ISO
- Ubr4 (ubiquitin protein ligase E3 component n-recognin 4): involved in, ISO

GO term: HRI-mediated signaling
A series of reactions in which a signal is passed on to downstream proteins within the cell via HRI (also known as EIF2AK1), an intracellular protein kinase that is activated by stress signals, such as heme deficiency, oxidative stress, osmotic shock, mitochondrial dysfunction and heat shock.
Identifier: GO:0140468
Synonyms: EIF2AK1-mediated signaling
Parent terms: is a integrated stress response signaling
